Organism: Xenopus laevis
Source: Alliance of Genome Resources disease annotations
Evidence codes: IEA electronic annotation

Associated genes (2):
- hras.L (HRas proto-oncogene, GTPase L homeolog): implicated via orthology, IEA based on HRAS (Hsa)
- med12.L (mediator complex subunit 12 L homeolog): implicated via orthology, IEA based on MED12 (Hsa)

Further genes annotated to more specific terms (2):
cntnap2.L, cntnap2.S

Disease: phobic disorder
An anxiety disorder where fear and anxiety are triggered by a specific stimulus or situation.
Identifier: DOID:591
Synonyms: Claustrophobia; claustrophobias; Phobia; phobias; phobic disorders; school phobia
Parent terms: is a anxiety disorder
Child terms with annotated genes: social phobia (2)
